Organism: Homo sapiens
Source: Enrichr library HMDB Metabolites
Set type: enzymes and proteins linked to a metabolite
Resource: http://www.hmdb.ca/downloads

Genes (11):
ACSM1, CASP3, HDAC1, HDAC2, HDAC3, HDAC4, HDAC5, HDAC9, PPARG, SLC16A1, TNF

Gene set: Butyric acid (HMDB00039)
